Organism: Homo sapiens
Source: Enrichr library Rummagene transcription factors
Set type: gene sets mined from supplementary tables of open-access papers
Resource: https://rummagene.com/

Genes (531):
GPX5, EEF2, PAK1IP1, HAUS6, GATA5, SF1, RSL1D1, RPL17, HNRNPU, ATP5ME, RPL7, CCT5, WDR55, MRPS15, BIRC7, DNM2, PSMA8, CHMP4B, GINS3, RUNX2, TAF8, DDX49, IMMT, IDH3A, PSMD14,
TTC27, PAICS, NUP54, CHEK1, SNRPA1, POLE, POLA2, EARS2, TP53RK, ATP6V1G3, RNGTT, DDX50, MRPL51, LDB1, NRF1, CHCHD3, PRPF8, MRPL18, CCT6A, CDC23, RPL32, SF3B2, CRLS1, ESS2, CDCA8,
RPL4, PSMD2, THOC6, AHCY, MRPL39, ZC3H18, CHCHD2P9, COX6C, CUL2, COA7, RUNX3, E2F6, ATP1B3, CNIH4, PRPF19, USP36, ATP1A3, BUD31, RPL6, RPL7A, RPS19, YARS2, TSR2, HMBS, DERL3,
KIF12, SLC25A4, RPL26, RUVBL2, VPS25, CHMP5, TUBA1B, CTPS2, MRPL45, WRAP73, EEF1A2, POLG, SNRPG, SF3B1, RPS27A, USP5, PPP1R11, POLD1, EIF2S3, CCDC190, PSMG4, RPL37AP8, H2BC13, NAA10, EIF2S3B,
MTBP, IFT80, COQ4, PHF12, RPL8, RANGAP1, CASP2, RPS7, SMC5, E2F8, SDHA, RPS20, CFL2, TPT1P8, RPS10, COX5A, TAF6, RRP12, CYC1, CPSF4, PSMB5, FARSB, RPLP2, CHEK2, SNRNP200,
ABCG2, RPS21, MCM3, PSTK, PRMT5, RPL39, NCAPG2, CEBPZ, H3C13, MRPS11, GPN2, SON, NUTF2, UBE2M, RPS14, MRPS26, CHMP6, LAS1L, PTPN23, WRAP53, ABCE1, OSGEP, MLST8, NUDT21, PSMC6,
TYMS, HMGCR, TTC29, MBTPS1, CKAP5, CHMP4BP1, RPL26L1, MRPL13, MAD2L2, DDB1, POT1, RACK1, MRPL10, RBM26, CHCHD1, YPEL5, DDX5, MRPL57, SMG6, RAN, ZNF121, RPL27A, ISG20L2, HEATR1, TPI1,
UQCRFS1, SMARCB1, PIH1D1, NRDE2, HTATSF1, NFS1, MRPL11, TOMM20, GPN1, RIOK1, PSMA7, PGK2, THOC5, MYB, ACO2, PRPF38A, WDR77, SLC25A5, MRPS16, ZMAT5, TRDMT1, PRELID3B, GATA3, POLR2G, MIS18BP1,
PET117, CTPS1, EXOSC9, SPATA46, PPP1R8, MASTL, H3C15, PPP1R7, NDUFA5, BIRC6, RPL18A, UBE2NL, PDCD11, MAD2L1, SF3B5, THAP1, RPS29, MRPL35, FAU, RPL29, ATP6V1G1, PPP4C, CACTIN, SF3A3, CCT2,
RPL19, ADSL, RPS18, CARS2, SMG8, ZCRB1, SRSF1, RPL38, SRSF2, BCLAF3, UBL5, STK24, SUPT6H, COA8, RPL23A, STK3, THOC7, ELOB, COX19, GATA4, PSMD3, DPAGT1, GINS4, SNRPE, PDRG1,
UMPS, SF3A2, DNMT1, UBE2N, MOG, NEDD9, PRPF6, PHF13, ATP6V1A, DDX19A, STRAP, SRSF7, NOP16, VCP, CHMP2A, HCFC2, ABCG1, FEN1, MARS2, POLR2L, SNRPD2, DDX24, BIRC5, SMC3, IPO8,
EIF3F, RPL37A, PHF14, ATP6V1E1, PRPF38B, DERL2, POLR3K, KARS1, OGDH, MRPL14, TONSL, ZNF880, TAF7, GPN3, RPL18, FAM50A, CHERP, E2F7, SDHB, THOC1, CHAF1A, RBM25, NCAPH, RPS3A, TRMT112,
SSRP1, RPS12, PGK1, TSR3, KAT5, SSU72, NOC4L, COQ5, RPL13, IPO7, UQCRFS1P1, TNPO1, GGPS1, DDX6, MST1L, RPS4X, NEDD1, MRPL28, POLD2, H2AC20, EIF6, IARS2, SMU1, MCM4, PGAM1,
PI4KA, THOC2, SNRPC, SNRPD3, CUL1, DTYMK, EEF1A1, RPS19BP1, CHCHD2, THAP2, PSMD7, USP37, MRPS14, SDHD, RPS24, IREB2, GINS2, ATF4, RRP9, ACTB, EIF2S2, PCNA, SNRNP70, TOP3A, PELP1,
SEH1L, ATP1B4, SNRPD1, ARGLU1, MRPS24, RPL27, SRSF3, SMC6, PRMT7, CDC45, KPNB1, DHODH, BRWD1, POLR1A, BANF1, GPX4, PPP1R15B, CDC5L, PSMB1, RPS6, EEF1A1P5, IMPDH2, PUF60, TUBB, MRPL43,
RPL13A, CCT3, MRPL44, RPS3, POLA1, SMG7, IPO5, MRPL36, RARS2, TPT1, CFL1, LRPPRC, HAUS5, PGAM4, COX20, SF3A1, NOP53, BCLAF1, SAP18, SNU13, NIP7, ATP6V1E2, RPL30, PSMD12, PPP1R9B,
HAMP, RRM2, POLD3, EIF2S1, SNAPC5, TIMM8A, MRPS7, HJURP, MVD, RRN3P2, PSMB4, RNPC3, SARS2, UBA52, TBCA, RCC1L, KIF11, NSF, COXFA4, COX6A1, DDX23, H3C14, PSMD8, DNAI4, THRAP3,
SMG1, MRPS12, AQR, BANF2, LETM2, RUVBL1, CLTC, RPL3, AVEN, MRPS23, EIF4A3, ATP1A2, MICOS10, TPR, FECH, LETM1, TARS1, SMC4, PRMT6, MST1, EXOSC8, EP400, POLR2K, GABPA, RPS8,
RPL14, RPL9, LDB2, MRPL55, COX18, SRSF8, HCFC1, ATF5, GPX6, RPS9, RPS15, POLR3H, ATP5F1E, SF3B3, MCM5, MRPL41, RUNX1, RPS11, RAE1, ATP1A1, RPS13, CTCF, DKC1, ATP6V1G2, HSPE1,
SF3B4, RRN3, H2BC11, PHB2, RPL12, PELO, NDUFA6, SLC25A3, MRPS25, RPL37, WDR7, HNRNPK, RPL5, VPS26A, PSMD13, RPL11, CCT4, LACTB, POLR2E, DNM3, CHMP7, PPP1R10, SNRPB, LDB3, CEP192,
PSMB2, PHF5A, MBTPS2, MRPL12, RPS15A, CPOX, SART3, RPL28, RPS2, DDB2, YRDC, POLR3B, POLR3A, MRPS6, CRNKL1, MRPS22, COX6A2, SNRPGP15, THOC3, RBM27, ATP5F1EP2, UBL7, RPS25, PGAM2, TTC28,
NEDD8, PLRG1, TOMM22, DNAAF5, VIRMA, EXOSC7

Gene set: PMC9341507-supp Gr.266924.120 Supplemental Table S4.xlsx-A Jurkat essential-MYB MYB
Study: PMC9341507
